Organism: Mus musculus
Source: Alliance of Genome Resources disease annotations
Evidence codes: IEA electronic annotation

Associated genes (1):
- Dolk (dolichol kinase): implicated via orthology, IEA based on DOLK (Hsa)

Disease: congenital disorder of glycosylation Im
A congenital disorder of glycosylation I that is characterized by muscular hypotonia and ichthyosis and has material basis in homozygous mutation in the DOLK gene, which encodes the enzyme responsible for the final step of the de novo biosynthesis of dolichol phosphate, on chromosome 9q34.
Identifier: DOID:0080565
Synonyms: CDG1m; CDG Im; CDGIm; congenital disorder of glycosylation 1m; Congenital Disorder of Glycosylation Type 1M; congenital disorder of glycosylation, type Im
Parent terms: is a congenital disorder of glycosylation type I; is a autosomal recessive disease
